Factor: ZNF343 (zinc finger protein 343)
Species: Homo sapiens
Database: ChIP-Atlas target genes
Method: ChIP-seq peaks within 1 kb of the transcription start site, averaged over public experiments; at most 1,000 genes are listed

Genes ranked by mean peak score (1000):
NPAS4, SLC25A28, XKR7, IQSEC3, LGALSL, CHGB, HPF1, MTRNR2L2, HTR5A, CELSR3, ASPSCR1, CPLX2, URGCP, UBE2D4, SPATA2L, RAB37, PPM1G, SVOP, L1CAM, KATNB1, ZBED11, RANBP3, INSM2, PYGB, PMM1,
DGKZ, MTRNR2L8, AKAP5, GLRA1, TAF12, BARHL1, SCOC, NTSR2, MYBL2, GDAP1L1, ABCC6, GCFC2, YWHAQ, EPHA10, SNX27, WWP2, LHFPL5, PTPRS, RNF220, SNAP25, HES3, CENPB, CDC25B, SLC7A6OS, PRMT7,
CHRNB2, NRL, DCAF11, TIGD1, EIF4E2, ZNF76, C15orf61, USP42, HPCA, ANKRD36C, HEMK2, LMO7, MOB4, SRRM3, KATNA1, ZSCAN30, USP14, RBM28, LRP6, LEMD3, PPP2R5E, H4C12, TTC4, ATG7, KCNK12,
FANCL, STX16, LDHA, ENOSF1, FAAH, SF3B5, PET117, KAT14, LATS1, COMMD1, HBQ1, UBE2Q1, PCNA, CDIP1, RNF130, PMS2, AIMP2, TBC1D13, PSMF1, CCDC92B, ANKRD36, SOX12, DHRS4L2, KANSL3, CCDC107,
NEURL2, CTSA, SPOP, SLC25A21, KDM3A, KLF11, ABCA3, ARHGAP21, SCRT1, PIK3R3, NOC3L, CDK5RAP1, CCDC34, AATF, TMEM106B, TINF2, LOC112694756, IKZF3, UNC80, CMTR2, TATDN3, NSL1, SLC12A5, RNASEH1, VARS2,
HMGA1, WDR36, ZFYVE27, HAAO, IPO4, RSPH3, PLEKHM3, SEZ6, USP33, MTF2, E2F6, NSFL1C, MAPK8IP2, MRPL3, MIA2, USP37, CNOT9, DNAJC6, PIGF, MED23, CRIPT, NGRN, CEP295, APOM, BCL7B,
PTPRN, IRF9, COPS7B, CDC16, MMP24, PDHB, EEF2K, AKAP13, RAD52, NHLRC1, ANK1, MFF, DDX1, ARFGAP3, CFL2, CCDC88A, RABGGTA, VKORC1, INTS12, GSTCD, HECTD1, ATIC, EVI5, VGF, SCRT2,
DTD2, DSN1, CCDC93, ZDHHC5, ZNF337, SCAND1, EPM2A, IPO7, ZNF839, STAT3, SCFD1, ANKAR, POLE4, H1-2, FAM227B, DTWD1, CCNC, SAR1B, HGD, HDAC2, RAD50, ANAPC11, ALYREF, SNRPB, DPY19L4,
TSEN15, DHDDS, PRKDC, MCM4, HDAC4, RWDD1, GRM1, RMND5A, PHF3, TM9SF1, SEC14L1, RFC1, TRIM44, STK25, LRRC59, SLC25A10, ATR, ZNF219, CYB5R4, UBAP2L, NAA20, LTV1, LTAP1, XRN2, SLC39A3,
SLC30A5, CDCA7, SLC44A1, NOP14, GRK4, RPL31, POLR3E, LRRC37A3, H4C11, ZCCHC7, CCDC83, TOMM34, PMVK, GTF3C3, WTAP, SOD2, SAYSD1, NME1-NME2, NME1, SDHAF3, GLDC, CTNNB1, RMDN2, MARCHF4, MRPL21,
IGHMBP2, ZNF292, OSBPL8, LUC7L, ALKBH2, TMEM242, THOC3, PSG2, PHF1, PDE1C, NOL7, NBPF1, DCP1A, GORASP2, SGTA, PCK2, ID2, PYURF, PIGY, PEX3, HERC3, CRLS1, ADAT2, TOMM5, RBM18,
MRRF, EFCAB13, EIF4A3, CHRM4, ERLIN1, ZNF84, USP4, TTC23L, FAM177A1, HSPE1-MOB4, HSPE1, HSPD1, GTF2H2C_2, GTF2H2, ARL6IP1, NFAT5, FUS, ANO10, ABHD5, VAV2, TMEM230, PHF20, HEATR5A, G6PC3, FAM3C,
BIRC6, RNF187, TOB1, NSUN5, TACO1, ROMO1, NFS1, CACYBP, AARS2, ZBTB45, PLAGL1, SEH1L, PSMD3, HS3ST2, COQ9, CIAPIN1, CIMIP6, NABP1, GTF3A, VRK2, ATRN, EBAG9, TMA16, TAF1B, CRBN,
CLCN7, PPM1D, KIFC1, ZC3H6, NAGK, G2E3, POLR2J3, AKAP10, AIP, SNAP47, JMJD4, COPS8, SF3A3, TUBGCP3, STEAP2, DIABLO, SNX5, MGME1, KRI1, BRMS1L, NPPB, VPS16, PCED1A, USPL1, RIOK1,
NFKBIA, MIPOL1, HMGB1, CAGE1, GEMIN7, EZH1, MAPKAPK3, CISH, TET1, SLC35A3, SUGP2, PRC1, LAMP1, ARMC6, SLC25A46, RBL1, TCFL5, TARS3, SLC30A6, PLS1, RNMT, MIMS1, ECI1, DNAH14, CNPY3,
SNX17, OGDHL, EXD1, EIF2B4, CHP1, ATP7B, ALG11, EIF3CL, EIF3C, CCNL1, SNRPB2, REX1BD, ODC1, ELOVL3, APMAP, TMEM217, TBC1D22B, STK38L, PTP4A2, MAT2A, HDDC2, CASC3, SYP, SST, NREP,
PUM2, RSL1D1, SRP54, MRPS5, MRPL44, EAPP, DNAJC11, AGPS, NUDT3, NARF, GCA, WRNIP1, RUFY3, CPPED1, MARCHF7, DCAF10, TMEM18, PMS1, ORMDL1, NCOA5, MRPL40, HIRA, ZFR, SPAG4, SEZ6L2,
MRPS23, FAM110A, CKLF-CMTM1, CKLF, ASPHD1, RPL10A, MRPL38, DDX18, AP3S2, ZC3H7A, MTIF2, EFHD1, DNAJA2, VPS29, UTP11, TRMU, RBM45, RAD9B, PKP4, PGRMC2, ENO1, TMEM268, SLC25A13, OPRM1, NT5C,
ZFP64, PKIG, MDP1, LONP2, AGGF1, ACYP2, ABCC11, METTL9, SMARCD2, DYNLT2, STX18, SLC2A11, H4C15, H4C14, ERMARD, DTWD2, SMG1, RBBP9, MAK16, FBXO4, DYNLRB2, TTPAL, TTLL4, MYH7B, GSS,
USP45, USP40, SECISBP2L, KLHL27, GOT2, DNPH1, CBX1, TMEM181, RBM12, PARP2, LCLAT1, CPNE1, CNTRL, C5, ACAD9, VWC2L, TRIP4, POLR1B, POLM, PIKFYVE, NOL10, GGA2, FAM133B, CC2D1A, BRME1,
ATAD2B, FITM2, COPS7A, CHEK1, ABCF1, SCGN, NDUFAB1, LSM2, GSE1, ANKRD36B, TASOR, RPS7, KLHL12, FANCD2, DHX40, ALG1, TMX3, FANCA, DDX56, CERS6, CCDC102B, ZSCAN32, ZNF174, WASHC1, SEC23A,
PRMT5, NFATC3, FBXO33, EIF2S2, ATP6V1B2, TEFM, STAT1, PDE4C, DHRS4L1, AP1AR, RNF149, POGK, MRM3, GLOD4, TRMT61B, NANP, MC1R, LANCL1, KIFAP3, GOPC, CPS1, ZBTB4, TMEM14A, SNRPD1, POLR2A,
PLLP, NAPG, FERMT1, CCT4, ACTL6B, TENT4A, TCTN1, MED31, HLCS, FYB2, C17orf100, ZNF460, ZFPM1, THTPA, SF3A2, PLEKHJ1, CYP27A1, AKAP11, ZNF286A, TBCB, POLR2I, ORC4, NOB1, MBD5, ETFRF1,
DNAI7, TOMM22, TMX4, SLC38A1, PSME3, PPP4R3B, DRG2, C10orf88, TOB2, PPP1R11, PIGO, NR1D1, GATAD2A, TSLIG3B, PFN2, NUP54, NUF2, SURF6, STAM2, CLCC1, ZNFX1, TMEM186, SRP68, PSMD14, PMM2,
MRTFB, CD320, PLD6, NDUFAF1, DUS2, DDX28, AKAP1, TRIM25, SRSF6, RIOK2, NEU4, MAP2K2, C6orf136, CHGA, BICDL1, AHI1, UGGT1, RPL5, REPS1, TBPL1, IFT38, NEK2, H2AX, GINS3, GINS1,
COG7, APOB, ADK, LRP2BP, CDC73, ANKRD37, XKR9, TPH2, LACTB2, EXOC2, CSE1L, BUD13, BPHL, ADAM17, PALB2, EIF2B3, DCTN5, ZNF846, PDRG1, PABPN1, GSDMD, ETFDH, EEF2KMT, C4orf46, ARIH1,
ACTR5, SDR39U1, USP28, PM20D2, PDAP1, CXADR, CTNNBL1, C1orf53, BUD31, BCL2L11, ATP5F1E, RPL37, GADD45A, CDK5RAP3, PTPN4, DDX39B, CRH, NUFIP2, NGEF, SFR1, LRRC58, EDC4, BIRC5, AKR1A1, YTHDF1,
RANBP2, MIS18BP1, LTBR, HASPIN, WFDC3, WDFY1, SPNS1, PTK6, POLR3G, MBLAC2, MAP1LC3B, FBXO31, DUSP28, DNTTIP1, CX3CL1, CCAR2, ANKMY1, ZSCAN12, PGBD5, KIAA1586, FUCA2, FRA10AC1, THNSL1, MIEN1, ITPRID2,
DENND6A, ZNF23, TP53I3, RPLP1, DRAM1, AJUBA, TRAPPC6B, SLC35F5, RRP9, PTDSS1, PARP3, MTERF3, MRPL58, TSLIG3C, TEX10, GOLGA4, FBXW8, DNMT3A, DHRS4, WDR43, PPP1CB, LAMTOR5, ZNF473, VRK3, SKA3,
RAB5IF, NUCLEOLIN, MRPL57, HES6, SCAPER, OPA1, NDUFA12, GDAP1, AGL, ZGPAT, TRAPPC12, TMEM41A, GSTA4, GLS2, FGFBP3, FAM184A, CUL9, ARFRP1, AP5S1, ZNF341, VAMP5, SAXO1, RRAGA, RIF1, N4BP2,
BMS1, WASHC2C, TRIAP1, SRSF7, RGPD8, RGPD6, RGPD5, PNPT1, NMNAT1, MLLT1, LZIC, FADS2, FADS1, AVPI1, TUBG2, TMEM169, SOS1, PECR, OXA1L, NXPE3, NCOA4, FAN1, ZNF322, UCHL5, RO60,
ESYT3, ZFYVE9, THBS4, MTX3, IFT88, EDEM2, CFAP20, TADA1, SULT1A4, SULT1A3, SLC25A36, SETD6, OLA1, MTMR2, FUT8, POFUT3, DCPS, FARSB, EEF1AKMT2, ZCCHC3, TRIM74, PPP1R3C, NGDN, MITD1, WWOX,
TMEM101, NID1, DDX59, C14orf119, ACIN1, TXNL4A, TSEN54, TDRD3, RPTOR, RBFA, PODXL2, MVK, MFAP3, MAN2B2, LACC1, HS1BP3, FAM114A2, ERLEC1, EFTUD2, CCDC122, DNAAF19, CASKIN2, ASB3, ZNF721, XRCC5,
TIPIN, SNRNP200, PIGG, PGAM5, MRS2, LZTR1, ISOC1, IFNGR1, HACD3, GTF2H2C, DDX19B, CNPPD1, BAIAP2, SNF8, SLC16A3, RPS15, KIZ, DCLRE1C, C18orf21, SGF29, RAP1GAP, MRPL19, HLTF, RPS15A, PSMD7,
PRDX1, KIF16B, HOMER1, HEXA, CISD1, ZNF501, TPD52L2, SNRPC, RABGEF1, POLR3D, LIMS1, CLN6, TCIRG1, SMAD5, PBK, NCOA7, MTHFD1L, IDH3B, HP, CYP20A1, CEP192, MOGAT1, HINT3, ESCO1, DARS1,
CCDC43, TTI2, IFT56, JPT1, COIL, CCDC59, C5orf24, ADGRG6, TBCEL-TECTA, TBCEL, SF3B6, SCAMP5, RRP1B, RPL37A, MKRN2, MAPKAP1, HSF2BP, FAM228B, C2CD5, SRSF1, R3HDM2, NFYC, MTG1, HIBCH, GTF2H3,
EIF2B1, WDR35, VTA1, TRMT6, TMEM216, THOC1, NMBR, NCAPG, MRPL45, MCM8, ZNF706, THUMPD1, TASP1, POLR2C, NAE1, GMNN, FAM53C, DGAT1, CDC25C, ANKRD28, ZBTB35, ZFP1, ZCWPW2, TIMM13, HMGCS1,
AZI2, TCAIM, SARAF, PARP9, NUDT15, MRPS31, MOCS1, GSR, FOXJ3, DTX3L, ALDH5A1, STMN3, SPEF2, RPL27, PRPF19, LAP3, CIAO2B, CES2, CAAP1, ANKRD46, ZNF589, RALGAPA1, LMCD1, IST1, H4C3,
WDR45B, STT3B, MRPL39, CENPS-CORT, CENPS, ZNF391, USP39, SLC7A5, NUBP1, NRSN2, MMAA, COPS6, ARL2BP, ACSL3, ZNF658, UBXN1, TRIM26, PARD6B, NR1H2, MRPS35, ITFG2, GALK2, CRNKL1, CFAP61, AKAP9,
ACBD6, TVP23B, SULT6B1, STXBP6, SMAD2, RPL13, NFU1, NDFIP2, MAP3K8, CEBPZOS, RIMOC1, TRPC4AP, TMEM263, RABL2A, DCK, C6orf89, C16orf46, ACTR3, XYLB, TBC1D19, MRPL4, HARS2, HARS1, DNAJC24, DCDC1
